# regulation of glycogen metabolic process

Organism: Candidozyma auris
Source: Gene Ontology annotations
Aspect: biological process
Evidence codes: IMP mutant phenotype

Any process that modulates the frequency, rate or extent of the chemical reactions and pathways involving glycogen.

Genes annotated directly (1):
- PDE2 (3',5'-cyclic-nucleotide phosphodiesterase PDE2): acts upstream of or within, IMP PMID:37671881

Identifier: GO:0070873
Synonyms: regulation of glycogen metabolism
Parent terms: is a regulation of polysaccharide metabolic process; is a regulation of generation of precursor metabolites and energy
Regulates: regulates glycogen metabolic process
